Organism: Homo sapiens
Source: DSigDB
Evidence: text mining of abstracts

Genes named with it (17):
- TXN (thioredoxin): PMID 22487180, 23529722, 22037252, 21648191, 23103312, 21299105
- CYGB (cytoglobin): PMID 21241069, 22915321, 21575228, 20206792, 24493665, 23896831
- IL6 (interleukin 6): PMID 21866484, 24705838, 20843335, 20399989, 20399989
- CDT1 (chromatin licensing and DNA replication factor 1): PMID 23617068, 23617068, 22829856, 21645533, 24348021, 24074542
- ACE (angiotensin I converting enzyme): PMID 21521026, 21902449, 21741989, 22078863, 20714908, 22107891
- CYP2B6 (cytochrome P450 family 2 subfamily B member 6): PMID 24345815, 21766881, 23834474, 23390854, 24555232, 23588782
- CYP2C8 (cytochrome P450 family 2 subfamily C member 8): PMID 22454664, 23298603, 23287317, 21068649, 21537551, 23452606
- NACC1 (nucleus accumbens associated 1): PMID 21675872, 22966884, 21453355, 23777899, 21561445, 20875856
- SLC25A20 (solute carrier family 25 member 20): PMID 22157126, 21988088, 24945912, 23530507, 22812925, 19958760
- INS (insulin): PMID 21334226, 23452606, 23692434, 22955130, 20235791, 24236482
- HLP (hyperkeratosis lenticularis perstans): PMID 24700271, 20205992, 20699409, 22529023, 22529023, 23230035
- PTH (parathyroid hormone): PMID 24672596, 23586623, 20683115, 23281616, 21705989, 23849849
- MRS2 (magnesium transporter MRS2): PMID 21705989, 24648439, 21891938, 21891938, 23565441, 23565441
- CYREN (cell cycle regulator of NHEJ): PMID 23298603, 19730928, 22814980, 22100067, 21269844, 22791486
- ALB (albumin): PMID 23606554, 22333264, 22333264, 25033851, 23977911, 19596536
- HRH3 (histamine receptor H3): PMID 24650714, 24650714, 24776492, 24776492, 23891186
- PPIG (peptidylprolyl isomerase G): PMID 24082701, 20205992, 23087510, 24219007, 23849849, 19715737

Compound: Dilantin sodium
